microRNA set: ATG2B
Species: Homo sapiens
Database: miEAA, miRTarBase mature

microRNAs (23):
- hsa-miR-421
- hsa-miR-3692-3p
- hsa-miR-4709-5p
- hsa-miR-20a-5p
- hsa-miR-181c-5p
- hsa-miR-181a-5p
- hsa-miR-93-5p
- hsa-miR-106b-5p
- hsa-miR-154-5p
- hsa-miR-181d-5p
- hsa-miR-1303
- hsa-miR-130a-3p
- hsa-miR-19b-3p
- hsa-miR-505-3p
- hsa-miR-17-5p
- hsa-miR-10a-3p
- hsa-miR-20b-5p
- hsa-miR-519d-3p
- hsa-miR-19a-3p
- hsa-miR-181b-5p
- hsa-miR-4272
- hsa-miR-30d-5p
- hsa-miR-7159-5p
